Transcription factor: GMEB1 (glucocorticoid modulatory element binding protein 1)
Species: Homo sapiens
Database: ChEA3 tissue library, colon
Content: genes co-expressed with the factor in samples of this tissue

Co-expressed genes (300):
ZNF713 ODAPH PSPN LRRD1 RBM22P2 CACNG8 RIMS2 ZNF843 ZNF169 CYP3A43 P2RX5-TAX1BP3 LCA5L CTC-281F24.3 ZNF716 MTO1 AC110926.4 CRX GUSBP5 TRIM72 RP11-307A17.2 ZNF793 TSPAN10 ZNF431 CALN1 WDR31
MORN3 MLANA SAG ZBTB8A ZNF766 PGBD4 SLC35E3 GEMIN6 ZNF26 HYPK BNIP3P37 ZNF554 TMEM78 CTD-2521M24.4 ZNF788P SLC36A2 RP11-570L14.1 CFAP97D1 ZNF70 ZNF557 ZNF8 ZNF506 ZNF426 XPNPEP3 DNTTIP2
METTL21A TAF8 CA5A RAD51D AC073333.1 CIMIP5 NRDE2 ZNF667 GABPB2 PDE12 RP11-586D19.1 GABRG3 SCD5 CCNB3P1 AGO3 ADGRD2 ZBTB8B FAM153CP C5AR2 KRTAP9-6 GPR82 NOL9 RP5-859M6.1 TCEANC2 KIN
TMEM192 AC004813.1 DAND5 MYLK3 ZNF850 NANOG USP8 ZNF445 RP11-124D2.7 ZNF101 GOLGA6L22 RPS6KA5 CNR2 CSPG4P12 HELB LRRC57 PRSS27 AL354828.1 TRUB2 ATP6V0A2 MCF2L2 NOS2P3 DDX25 PCDHGA6 ZNF527
C2orf81 PRR27 KB-1980E6.2 ZNF430 NPFFR1 ZNF665 CFAP74 ZNF619 CHRNB4 ZSCAN30 AC109486.1 AC010412.1 AC022405.1 ZNF347 E2F3P2 ASTN2 GPALPP1 ZNF483 ZNF826P SLC7A13 GRAMD4P3 MPV17L ASB3 ZNF620 ATXN3
AC017081.1 AC017081.3 DMC1 CD300LD AF111168.1 LAMB4 ZNF562 TMEM212 SCAI CACNA1A ADAMTSL3 IDO2 RILPL1 GSG1 RP11-624J6.2 SLC19A4P SLC36A3 IRGQ WDPCP RILPL2 ZFP42 FAM221A ZKSCAN3 AP006285.1 AP006285.2
ZNF791 ZNF726 FAM227A PMCHL1 CFAP107 CCDC125 KAT7 HERC2P8 FBXL18 YIPF4 PSMD9 AC111200.2 FAM228B C4orf36 RNFT2 YWHAQP5 DNAAF1 SFT2D2 RHD SYT5 KCNA7 CYSLTR1 ZNF765 ZNF674 OLAH
CYP1A2 LRCH3 TMEM68 RP11-74M13.4 TRIM73 PRR19 LYRM4 LDHBP1 HERC2P5 ZBTB25 PIAS2 HTN3 ORAI2 PCDHA4 ZNF382 BEND2 RP11-111M22.2 TCF23 OLA1P3 C15orf40 CYP4F8 ZNF383 TTC7B KCTD19 ZNF891
CATSPERG PDP2 MAB21L3 SHISA9 ZFP14 SLC26A8 ZNF419 ARHGAP22 DIRAS2 HNRNPA1P54 ZNF215 FLG2 CCL16 FBXO27 FBXO48 ZNF385C CEACAM22P EYS CCDC122 RIPPLY3 ZNF543 TRPM8 LCTL ZNF99 CRPPA
KCNJ6 AP1M1 ABCA13 ORC6 NKAP THAP6 RNF115 SMAD2 AC005176.2 CFAP251 SSTR2 TM2D3 TCAF2 AS3MT SYT12 LETM2 RP11-153I24.5 KYNU GLB1L3 CLN5 HDIP1 AACS HAP1 IMPG2 DNAL1
CDKL5 KIAA1328 RP11-77H9.1 CNKSR3 RCN2 GPR157 ATP8B3 FAM106A SLC4A5 PBOV1 C3orf62 MED15P9 RP1L1 CFAP54 ZNF774 CHAF1B RBM28 PRND AC009060.1 RP11-58E21.1 CNDP1 CYB5R5 CA6 METTL8 OPA3
PRXL2C RP11-231P20.2 NABP1 ZNF225 WDR73 ZNF264 AC105339.1 ZNF639 ZNF556 ZNF490 ORC4 ACBD7 KCNG4 KCNJ14 RP11-809N15.3 SLC29A4 KCNB1 SV2B ARPP21 RP11-15G8.1 SEPTIN14 RAB21 ZYG11A PNLIPRP1 CFAP92
